atp hydrolysis coupled proton transport
Homo sapiens, Harmonizome dataset GO Biological Process Annotations 2015

The transport of protons against an electrochemical gradient, using energy from ATP hydrolysis. (Gene Ontology, GO_0015991)

Link: http://amigo.geneontology.org/amigo/term/GO:0015991
Set type: biological process

Genes (29):
- ATP5F1A (ATP synthase F1 subunit alpha)
- ATP6V1H (ATPase H+ transporting V1 subunit H)
- ATP6V1B1 (ATPase H+ transporting V1 subunit B1)
- ATP6V1C2 (ATPase H+ transporting V1 subunit C2)
- ATP5F1B (ATP synthase F1 subunit beta)
- ATP6V1A (ATPase H+ transporting V1 subunit A)
- ATP6V1E1 (ATPase H+ transporting V1 subunit E1)
- ATP6V0E1 (ATPase H+ transporting V0 subunit e1)
- ATP6V1E2 (ATPase H+ transporting V1 subunit E2)
- ATP6V0D2 (ATPase H+ transporting V0 subunit d2)
- ATP6V0E2 (ATPase H+ transporting V0 subunit e2)
- ATP6V0B (ATPase H+ transporting V0 subunit b)
- ATP4A (ATPase H+/K+ transporting subunit alpha)
- ATP6V0D1 (ATPase H+ transporting V0 subunit d1)
- ATP1A2 (ATPase Na+/K+ transporting subunit alpha 2)
- ATP5MC3 (ATP synthase membrane subunit c locus 3)
- ATP6AP1 (ATPase H+ transporting accessory protein 1)
- ATP1A4 (ATPase Na+/K+ transporting subunit alpha 4)
- ATP5MC1 (ATP synthase membrane subunit c locus 1)
- ATP5MC2 (ATP synthase membrane subunit c locus 2)
- ATP6AP1L (ATPase H+ transporting accessory protein 1 like (pseudogene))
- ATP6V0A1 (ATPase H+ transporting V0 subunit a1)
- ATP6V1B2 (ATPase H+ transporting V1 subunit B2)
- ATP6V0A4 (ATPase H+ transporting V0 subunit a4)
- ATP6V1F (ATPase H+ transporting V1 subunit F)
- ATP6V0A2 (ATPase H+ transporting V0 subunit a2)
- ATP6V1C1 (ATPase H+ transporting V1 subunit C1)
- ATP6V0C (ATPase H+ transporting V0 subunit c)
- TCIRG1 (T cell immune regulator 1, ATPase H+ transporting V0 subunit a3)
